# positive regulation of cholesterol storage

Organism: Homo sapiens
Source: Harmonizome dataset GO Biological Process Annotations 2015
Set type: biological process

Any process that increases the rate or extent of cholesterol storage. Cholesterol storage is the accumulation and maintenance in cells or tissues of cholesterol, cholest-5-en-3 beta-ol, the principal sterol of vertebrates and the precursor of many steroids, including bile acids and steroid hormones. (Gene Ontology, GO_0010886)

Genes (7):
APOB, CD36, EHD1, LPL, MSR1, SCARB1, SREBF2

Link: http://amigo.geneontology.org/amigo/term/GO:0010886
